Transcription factor: ZNF233 (zinc finger protein 233)
Species: Homo sapiens
Database: ChEA3, Enrichr query co-occurrence library
Content: the 300 genes that most often appear with the factor in gene lists submitted for enrichment analysis

Co-occurring genes (299):
EGR1, CADPS2, ZNF235, ZNF229, ARHGAP42, ZNF284, ZNF226, HOOK1, PCDHB16, XK, ZNF404, FGFR1, ZNF221, ZNF112, ENPP2, ZNF793, ZNF546, KCNMB3, AURKB, GHR, QPCT, ZNF382, KCNMA1, SERPINB8, ZNF285,
AFF3, KIF5C, TP53INP1, ZNF223, LRIG1, PDE4DIP, CACNA1A, ZNF227, EPB41L4A, ZNF234, PBX1, FMO4, NCOA3, ZNF568, ZNF117, CPA4, NRCAM, METAP2, ZNF608, ZNF493, DLEC1, PTP4A3, FOS, NEDD4L, PCDH7,
DMD, ANK3, ATRNL1, ZNF222, DPYSL2, ZNF283, CPAMD8, LGALS12, ZNF667, MAML3, ZFP14, ADGRV1, SETBP1, CLGN, ZNF155, SYNE2, CXCL10, ZNF429, EPHA4, FMN1, ZNF154, FMN2, CACNB2, ZNF804A, HHAT,
NBEA, ATP8A1, PXDN, ZNF577, PDPK1, SLC16A14, THBS1, FZD9, PCDHGA5, NRXN3, DNAH5, ZNF681, RIPOR2, CELSR1, ZNF418, PDE4B, SORL1, DDIT4, ZNF345, NCKAP5, SLC7A11, TXNIP, TINAGL1, HOOK2, SCN8A,
SLC8A1, ZNF585A, ZNF605, ZNF772, ZNF610, TMT1A, ARL4C, VEPH1, PRKCSH, EPHA5, ZFP30, RNF141, BMF, NFIA, CNTNAP2, BCAT1, ZNF528, ZNF570, FAT4, DCLK1, VAV3, SLC44A5, GABRB3, SELENOP, SMIM29,
ZNF43, IQGAP2, BDNF, LOXL2, PRICKLE2, FAM13A, ALDH1L2, RAB27B, ZNF571, C1R, CHD6, VSIG2, LPAR1, NFIB, MYB, ZBTB20, NEURL1, LRP1B, H2BC21, FMO5, PKN1, GNPDA1, CACNA1D, ABAT, PCDHB14,
ZNF780A, ZNF224, ZNF441, PCLO, PDK4, CCDC7, PDGFD, SYTL5, ZNF829, AHNAK2, ESRRG, PLCB1, PLAG1, FRY, PDE8B, AMIGO2, CYP1B1, PIEZO2, RFX3, ELAPOR1, ZNF880, ARFGEF3, HEY1, CD36, BHLHE40,
ARHGAP20, PAEP, ZNF33B, ZNF141, ZNF573, SCN9A, KLF4, SEMA3A, CSGALNACT1, GRIK5, PDE7B, MAPT, NECTIN3, CXCL8, SERPINF1, TGFB2, ANGPT2, HYAL1, CHRM3, SSBP2, THRB, RETREG1, PRUNE2, ZNF585B, H2BC5,
SGK3, NFATC2, ITGB8, PDE4D, ZNF480, ZNF615, ZNF461, ZNF875, PLCB4, GUCY1A1, ABCA1, ARRDC4, MMP2, MYO5C, LMO7, ZFPM2, ZNF709, TTN, ICA1, KCTD11, PAPLN, ROBO2, EPB41L3, PTPRS, RNF150,
OSER1, FBXO32, ZNF682, MAL2, ZDBF2, GPR158, PTPRD, CHEK2, RERG, DPY19L2, ABTB3, CITED2, PMEL, FADS1, PLK2, CACNA2D3, GRAMD1C, ZNF594, ZNF567, CYP2J2, ZNF527, GDF15, CYP21A2, LONRF2, BAZ2B,
LRP2, MYEF2, KMT2C, PTPN13, ZFP82, RBM24, LRATD2, ARHGAP28, CDH2, ZNF45, ZNF107, ZNF302, ZNF300, ZNF253, CXCR4, SULF1, TSHZ2, PIGU, PDGFRA, FBF1, FOXP2, PCSK6, RORA, DNAH11, EGR3,
CNTN1, C3, ZNF502, ZNF470, ETV5, CCN2, SLC4A8, MELTF, SEMA3C, KCNIP4, ARHGAP24, GPM6A, RHOU, VIPR1, SYNE1, SARM1, DACH1, LCOR, ZNF506, ZNF519, IGFBP5, FRMD4A, PDE1A, MED12L
